Organism: Homo sapiens
Source: Enrichr library ARCHS4 TFs Coexp
Set type: genes whose expression correlates most with the named gene across public RNA-seq samples
Resource: http://amp.pharm.mssm.edu/archs4

Genes (299):
ABCA2 ABLIM1 ABR AC255361.1 ADAM11 ADD1 ADORA1 AGAP2 AIFM3 AK5 ALOXE3 AMIGO1 AMY2A ANKH AQP12A AQP12B ARHGEF25 ASPNAT ATN1 ATP1A1 ATP1A2 ATP1A3 ATP1B2 ATP2A2 ATP2B2
ATP2B3 ATP6V0C BACE1 BCL2L2 BHLHE40 BHLHE41 BRSK1 BSN CA11 CABP1 CADM3 CALM3 CAMK2A CAMK2B CAMKK2 CAMTA2 CARNS1 CASKIN1 CBLN3 CBX7 CD99L2 CDH22 CEL CELA2A CELA2B
CELA3A CELA3B CELP CEND1 CHN1 CIC CKMT1B CLIP3 CLPSL1 CLPTM1 CLSTN1 CLSTN3 CNTNAP1 CPA1 CPLX1 CPLX2 CRTC1 CRY2 CTIF CTRB1 CTRB2 CTRC CTRL CTSF CUZD1
DAB2IP DBNDD2 DDN DEFB4A DGKZ DIRAS2 DKK3 DLG4 DNAJB2 DNM1 DUSP8 DVL1 EEF1A2 EEIG1 ERRFI1 FAIM2 FAM163B FAT2 FBXO2 FBXO31 FXYD1 GABARAPL1 GABBR1 GABRA6 GABRD
GAS7 GDI1 GGT7 GIT1 GNAO1 GOLGA7B GP2 GPRC5B GRAMD1B GRIN1 GRIN2C GRM4 HAPLN4 HCN2 HHATL HID1 HIVEP2 HPCAL4 HSPB8 IDS IGSF8 IL22RA1 ILRUN IQSEC1 IQSEC2
IQSEC3 JPH3 KCNA2 KCNC3 KCNH3 KCNJ12 KCNJ4 KCNJ9 KCNQ2 KCNS1 KCNT1 KCTD2 KIAA0513 KIF1A KIF1C KIF5A KIFC2 KLC2 KLF9 KLK1 KNDC1 KRT1 LGI3 LMTK1 LMTK2
LMTK3 LYNX1 MADD MAG MAP1A MAP3K10 MAP4 MAP6D1 MAP7D1 MAPK8IP1 MAPK8IP2 MAPK8IP3 MAPRE3 MCF2L MEF2D MINK1 MT3 MTSS2 MTURN NACC2 NCDN NCS1 NDRG2 NDRG4 NEURL1
NFE2L1 NFIC NFIX NGEF NPTX1 NPTXR NR1D2 NRGN NRXN2 NXPH3 PACSIN1 PAQR6 PDZD4 PER1 PER3 PGLYRP3 PHF24 PHYHIP PI4KA PINK1 PIP5K1C PITPNM3 PKD1 PLA2G1B PLEKHB1
PLEKHM2 PNLIPRP1 PNLIPRP2 PNMA8B PPARD PPFIA4 PPP2R2C PPP2R5B PPP3R1 PRKACA PRKAR1B PRKCE PRKCZ PRNP PRSS1 PRSS2 PRSS3 PRSS3P2 PSD PTGDS PTPN23 QDPR RAB11FIP5 RAB3A RALGDS
RAP1GAP RASGRF1 RBFOX1 RBPJL RIMS3 RIPOR1 RP5-1187M17.10 RPH3A RUNDC3A RUSC2 S100A1 SBSN SCAF1 SCAMP5 SCN1B SCN2B SEPTIN4 SEPTIN5 SEPTIN8 SH3GL2 SHISA4 SKI SLC12A5 SLC17A7 SLC22A17
SLC25A22 SLC25A23 SLC41A1 SLC6A17 SLC6A7 SLC8A2 SNAP25 SNCB SNPH SNTA1 SPRR2A SPRR2B SPRR2E SPRR2F SPRYD3 SPTBN4 STX1A STX1B STXBP1 SULT4A1 SV2B SYCN SYN1 SYN2 SYNGR1
SYNPO SYP SYT7 TEF TESK1 THRA TICAM1 TLE5 TMEM151B TOLLIP TOM1L2 TP53INP2 TPCN1 TPPP TUBB4A UNC13A UNC5A VAMP2 VSNL1 VWA5B2 WBP2 ZBTB4 ZER1 ZFYVE28

Set: NR1D1 human tf ARCHS4 coexpression
